# Cerebellar Neoplasms

Organism: Homo sapiens
Source: Harmonizome dataset HuGE Navigator Gene-Phenotype Associations
Set type: phenotype
Association: gene-phenotype associations by automated GWAS curation
Measurement: genetic association by text-mining

Genes (17):
- BRK1 (BRICK1 subunit of SCAR/WAVE actin nucleating complex)
- GLI2 (GLI family zinc finger 2)
- GPX1 (glutathione peroxidase 1)
- GSTM1 (glutathione S-transferase mu 1)
- GSTP1 (glutathione S-transferase pi 1)
- GSTT1 (glutathione S-transferase theta 1)
- HRAS (HRas proto-oncogene, GTPase)
- KRAS (KRas proto-oncogene, GTPase)
- MTHFR (methylenetetrahydrofolate reductase)
- NBN (nibrin)
- OGG1 (8-oxoguanine DNA glycosylase)
- PTCH1 (patched 1)
- SHH (sonic hedgehog signaling molecule)
- SOD2 (superoxide dismutase 2)
- SUFU (SUFU negative regulator of hedgehog signaling)
- TP53 (tumor protein p53)
- VHL (von Hippel-Lindau tumor suppressor)
